Prune belly syndrome
Homo sapiens, Enrichr library Rare Diseases GeneRIF ARCHS4 Predictions

Set type: genes associated with a disease
Resource: https://www.ncbi.nlm.nih.gov/gene/about-generif

Genes (200):
LCE1C, EXOC6B, LORICRIN, LAMA3, CLCA2, KRT16, SPTBN1, CTNND1, SWT1, AADACL2, FBLIM1, IFFO2, KRT17, PTPN14, LCE6A, RP11-453N18.1, INPP4B, MYO1B, MRTFB, ALOXE3, SPINK5, FER, RP11-815J4.6, POF1B, IRF6,
KRT75, FAM110C, MACF1, LCE2B, KIF13A, ZNF750, GLTP, SACK1F, LCE2C, CALML5, LCE2D, KIAA1217, FAT2, SACK1B, KLK7, USP34, LY6G6C, PLA2R1, TINAGL1, PKP3, DUOXA1, ANXA4, SLK, SUCO, EHF,
LCE2A, ITGB6, KRT6A, STARD13, CALD1, PPP1R13L, NAV3, ACTG2, CASP14, AHNAK2, LGALS7, DST, ATP11B, CDH13, ARHGEF12, ITGA6, GRHL3, SFN, KRT6B, MYBPH, PPL, JUP, LGALS7B, SACK1C, KRT14,
CERS3, TMPRSS11D, UGT1A7, ABCA12, SERPINB12, DSG3, ALS2CL, NIPAL2, PIK3C2G, MYLK, ANXA8, ALOX12B, PLEKHA1, ZNF37BP, IL20RB, XG, FLG, TGM1, EMP2, RP11-576N17.3, SYT16, EXPH5, FKBP9, SDC1, FRK,
AQP3, MPZL2, KLF5, JAG1, ARHGEF37, HAS3, PPFIBP2, FLG2, LPP, PNLIPRP3, CDSN, KRTDAP, CNN1, DSC3, PERP, CAPNS2, CLIP1, BNC1, C1orf116, KPLCE, PLA2G4D, COL17A1, ATP9B, NECTIN1, COL7A1,
SH3PXD2A, LAMC2, LCE1E, TAGLN, CAST, PTGFRN, KRT77, DSP, CLDN1, HR, PHLDB2, SPTLC3, WFDC12, SH3RF2, PTPN3, PALLD, ACTC1, NCCRP1, PGLYRP3, NUAK1, PLCH2, TNS4, MAPKBP1, FZD6, GJB2,
KRT15, TTC22, S100A14, GJB6, GPR87, KRT6C, LIMA1, DSC1, AOPEP, ANXA8L1, PTHLH, DSC2, TRIM29, BMPR2, FERMT1, LAMB3, SERPINB13, GJB5, KPRP, PTPRK, THSD4, GJB3, CWH43, LYPD3, BPIFC,
KLK5, LAD1, MYH11, TJP1, KRT5, DSG1, FGFBP1, KRT1, SERPINB5, KRT2, DENND2C, TACSTD2, COL16A1, FLRT2, CALML3, VPS13B, PKP1, SAMD12, ITGB4, GJB4, ADGRF4, PLA2G4F, SERINC2, WFDC5, CDH3
